regulation of p27 phosphorylation during cell cycle progression
Homo sapiens, Harmonizome dataset Biocarta Pathways

Link: http://cgap.nci.nih.gov/Pathways/BioCarta/h_p27Pathway
Set type: pathway
Association: protein-pathway associations from curated pathways
Measurement: association by literature curation

Genes (13):
- CCNE1 (cyclin E1)
- CDK2 (cyclin dependent kinase 2)
- CDKN1B (cyclin dependent kinase inhibitor 1B)
- CKS1B (CDC28 protein kinase regulatory subunit 1B)
- CUL1 (cullin 1)
- E2F1 (E2F transcription factor 1)
- NEDD8 (NEDD8 ubiquitin like modifier)
- RB1 (RB transcriptional corepressor 1)
- RBX1 (ring-box 1)
- SKP1 (S-phase kinase associated protein 1)
- SKP2 (S-phase kinase associated protein 2)
- TFDP1 (transcription factor Dp-1)
- UBE2M (ubiquitin conjugating enzyme E2 M)
